Transcription factor: Tead1 (TEA domain family member 1) (part 2 of 3)
Species: Mus musculus
Database: UniBind robust binding sites
Method: ChIP-seq peaks with a well-placed motif match, within 1000 bases of a transcription start site; from most of the collection's experiments

Genes with a site, most supported first, continued:
Cgrrf1, ENSMUSG00000061510, Samd4, ENSMUSG00000115100, ENSMUSG00000115410, Mir378c, Gch1, Wdhd1, Socs4, Gm49150, ENSMUSG00000114977, Lgals3, Ktn1, Ap5m1, Exoc5, Gm48938, Tep1, Gm26782, Osgep, Apex1, Pip4p1, Rnase10, Mettl17, Zfp219, Gm49086,
Gm49256, Hnrnpc, Supt16, ENSMUSG00000097533, Mettl3, Trav13-5, Dad1, Abhd4, Oxa1l, Prmt5, Ajuba, Psmb5, ENSMUSG00000040840, Acin1, 1700123O20Rik, Ppp1r3e, Gm49130, Ngdn, Zfhx2, Thtpa, Ap1g2, Dhrs4, Dcaf11, ENSMUSG00000053588, Gmpr2,
Nedd8, Dhrs1, Nop9, Cideb, Cpap, Parp4, Mphosph8, Btf3-ps18, Gm23593, Cryl1, Xpo4, Ska3, Mrpl57, Cdadc1, Tnfrsf19, Sacs, Arl11, Kpna3, Dleu2, ENSMUSG00000097997, ENSMUSG00000098626, ENSMUSG00000102151, Gm37820, Gm5802, ENSMUSG00000114571,
Wdfy2, Mir8098, Ctsb, Hmbox1, Ints9, Gm48433, Gm48449, Scara5, Esco2, Ccdc25, Clu, Ephx2, Ptk2b, Trim35, 1700001G11Rik, Bnip3l, ENSMUSG00000098365, Gm20667, Kctd9, Mir6539, ENSMUSG00000102999, Mir6950, Bin3, Sorbs3, Gm49417,
Slc39a14, Nudt18, Fgf17, Gm49295, Lpar6, Lrrc63, Lcp1, Gpalpp1, Nufip1, Tsc22d1, 1700108F19Rik, Dnajc15, Rgcc, Mtrf1, Kbtbd7, Wbp4, Elf1, ENSMUSG00000093684, Pibf1, Dis3, Uchl3, Lmo7, ENSMUSG00000053821, Mir5130, Kctd12,
Cln5, Fbxl3, Obi1, Ndfip2, Gm31072, 1700100I10Rik, Abcc4, Dnajc3, Gm20167, Mbnl2, Dock9, Ubac2, ENSMUSG00000102112, Tm9sf2, ENSMUSG00000085615, ENSMUSG00000115652, Ccdc152, Fbxo4, Rimoc1, Gm2093, Prkaa1, Ttc33, ENSMUSG00000087532, Ptger4, ENSMUSG00000114998,
Gm20957, Dab2, Fyb1, Osmr, Wdr70, Nup155, Nipbl, Nadk2, Il7r, Gm17044, Rai14, 4930556M19Rik, Amacr, Tars1, Sub1, Zfr, Mtmr12, Gm48956, Myo10, Otulinl, Trio, Cct5, Atpsckmt, Rpl30, ENSMUSG00000115685,
Rida, Pop1, Rnf19a, Ywhaz, Gm41300, Gm34529, Zfp706, Gm26766, Rrm2b, ENSMUSG00000115249, Ubr5, Gm8705, Klf10, Gm41307, ENSMUSG00000115009, Azin1, Gm49077, Atp6v1c1, Baalc, Oxr1, Gm24751, Angpt1, Eif3e, Eny2, Nudcd1,
Ext1, Dscc1, ENSMUSG00000115200, 9130401M01Rik, Atad2, Ntaq1, Fbxo32, Gm15943, Klhl38, Tmem65, Tyw2, Rnf139, Gm49356, Mtss1, Gm7691, Myc, ENSMUSG00000098308, Cyrib, Asap1, Tmem71, Sla, ENSMUSG00000091412, ENSMUSG00000116289, St3gal1, Zfat,
ENSMUSG00000093387, Peg13, Trappc9, Ptk2, Dennd3, Slc45a4, Them6, Gm17189, Ly6e, ENSMUSG00000101132, Gm37042, Gm28069, Top1mt, Mafa, Zc3h3, Gm9568, Eef1d, Tigd5, Sack1h, Iqank1, ENSMUSG00000089396, Puf60, ENSMUSG00000115332, Eppk1, Plec,
Smpd5, Lrrc24, C030006K11Rik, Commd5, Apol6, ENSMUSG00000116413, Gm6506, Txn2, Ift27, Gm49694, Gm26329, Tst, Mpst, Gm49490, Gm36738, ENSMUSG00000097085, H1f0, Gm49544, Slc16a8, Lgals1-ps2, Pla2g6, Maff, Tmem184b, Ddx17, Cby1,
Fam227a, Gtpbp1, Cbx6, Npcd, Apobec3, Snord83b, Rpl3, ENSMUSG00000105167, Mief1, Atf4, Gm23220, Adsl, Slc25a17, Rbx1, Ep300, ENSMUSG00000103520, ENSMUSG00000080527, Rangap1, Zc3h7b, Tef, Tob2, Gm49476, Pmm1, Gm49487, Gm49488,
Srebf2, Cenpm, Smdt1, Naga, Gm20324, Cyb5r3, Pacsin2, Ttll1, 5031439G07Rik, Gm49539, Cdpf1, Ttc38, ENSMUSG00000089680, Gm22818, Brd1, Zbed4, Trabd, 1810021B22Rik, Plxnb2, Ppp6r2, Ncaph2, Lmf2, Lrrk2, Ano6, Gm49173,
4833422M21Rik, Gm41392, Slc38a1, Slc38a2, Gm38144, Pced1b, Amigo2, Hdac7, Snora2b, Ccnt1, ENSMUSG00000091050, Ddx23, Prkag1, Gm49442, ENSMUSG00000116223, Bcdin3d, Racgap1, Smarcd1, Cox14, Gm16537, ENSMUSG00000090500, Lima1, Slc11a2, Gm5475, Csrnp2,
Pou6f1, 1110013H19Rik, Smagp, Acvr1b, Nr4a1, Mir1941, Eif4b, Spryd3, Itgb7, Slc61a1, Myg1, Aaas, Gm36246, Sp1, Amhr2, Pcbp2, Tarbp2, ENSMUSG00000052414, Atf7, Atp5mc2, Mir688, Cbx5, Hnrnpa1, Copz1, Mir148b,
Gm49482, Itga5, Gm37322, Gtsf1, Zfp263, Nlrc3, Crebbp, Tfap4, Pam16, Cdip1, Ubald1, Mgrn1, Smim22, Nagpa, Pmm2, Tmem186, Clec16a, Litaf, Txndc11, Zc3h7a, Snx29, ENSMUSG00000085732, Ercc4, Mrtfb, Marf1,
Mir484, Nde1, Prkdc, Mcm4, Cebpd, ENSMUSG00000077350, Yars2, Fgd4, Vpreb1a, Top3b, Gm49595, Mapk1, Ypel1, Rimbp3, Crkl, Lztr1, ENSMUSG00000116936, Dgcr2, Gm20518, Slc25a1, Vpreb1b, Rtn4r, Ranbp1, Trmt2a, Arvcf,
ENSMUSG00000087556, Comt, Txnrd2, Hira, Klhl6, ENSMUSG00000088049, Eif2b5, Gm16618, Alg3, Eef1akmt4, Eef1ece2, Camk2n2, Eif4g1, Ephb3, Map3k13, 1300002E11Rik, Tmem41a, Senp2, Eif4a2, St6gal1, BC106179, Bcl6, Gm37419, Gm4521, Lpp,
A230028O05Rik, Opa1, 4632428C04Rik, 9030404E10Rik, Lrrc15, Lsg1, Xxylt1, Gm536, Ncbp2, Ncbp2as2, Senp5, Wdr53, Fbxo45, Rnf168, Ubxn7, Dynlt2b, Tnk2, Muc4, Rubcn, n-R5s33, Lmln, Snx4, Zfp148, Heg1, Itgb5,
Mylk, Sec22a, Gm49653, Polq, Rabl3, Gtf2e1, Gsk3b, Timmdc1, B4galt4, Ccdc191, Qtrt2, Spice1, Atg3, Slc35a5, Dzip3, Cip2a, Ift57, Cd47, Gm29686, Alcam, Nfkbiz, Cep97, ENSMUSG00000076360, Abi3bp, Tmem45a,
Gm15839, Tomm70a, Nit2, ENSMUSG00000097876, Filip1l, Ftdc2, Cldnd1, Gm26019, 1700022E09Rik, 4930453N24Rik, Chmp2b, Vgll3, Hspa13, Nrip1, Usp25, Mir99ahg, Gm21816, D16Ertd472e, Mrpl39, ENSMUSG00000088249, Gm49226, Ltn1, Rwdd2b, Map3k7cl, ENSMUSG00000055972,
Gm36001, Mis18a, Cfap298, ENSMUSG00000116607, Paxbp1, 4931406G06Rik, Il10rb, Mir6367, Ifngr2, Son, Itsn1, Cryzl1, Smim11, Rcan1, Runx1, Mir802, Cbr3, Morc3, ENSMUSG00000116927, Chaf1b, ENSMUSG00000116822, Erg, Hmgn1, Lca5l, Prdm15,
C2cd2, Zbtb21, ENSMUSG00000023795, ENSMUSG00000116838, Tiam2, Tfb1m, 1700102H20Rik, Synj2, Dynlt1f, Fndc1, Mpc1, Sft2d1, 4930506C21Rik, Gm49987, T2, 4930452A19Rik, Airn, Gm49959, Mrpl18, Tcp1, Wtap, ENSMUSG00000085705, Prdm9, Chd1, BC002059,
Gm6712, Lnpep, Ppp2r1a, Gm49761, Zfp51, Gm49691, Zfp53, Gm50433, Zfp52, 9330136K24Rik, Zfp948, Zfp760, Zfp947, Zfp946, ENSMUSG00000098164, Zfp945, Zfp40, Bicdl2, Hcfc1r1, Thoc6, Gm53023, Pkmyt1, 9530082P21Rik, Prss32, ENSMUSG00000117488,
Prss22, Prss27, Amdhd2, Atp6v0c, Abca3, Abca17, Rnps1, D330041H03Rik, Eci1, E4f1, Pgp, Traf7, Snord60, Rab26os, Rnf151, Rps2, Snora78, ENSMUSG00000090101, Msrb1, Hagh, Fahd1, Mapk8ip3, Ift140, Cramp1, Telo2,
Clcn7, Ube2i, Chtf18, Rpusd1, Haghl, Jmjd8, Mettl26, Wfikkn1, Rab40c, Gm16278, Nme4, Fam234a, Luc7l, Ergic1, Bnip1, Itpr3, Hmga1, Gm49774, Rps10, ENSMUSG00000087387, Gm49804, Bltp3a, Taf11, Gm49801, Anks1,
Scube3, Fance, Tead3, Fkbp5, Mapk14, Brpf3, Gm49864, Kctd20, ENSMUSG00000117080, ENSMUSG00000117007, Cdkn1a, ENSMUSG00000117050, BC004004, Fgd2, Gm26885, Gm36199, Pim1, Zfand3, Gm50019, Btbd9, Gm50240, Glo1, Ndufv3, U2af1, Hsf2bp,
Rrp1b, Pdxk-ps, Wiz, ENSMUSG00000084600, Rasal3, Pglyrp2, Zfp871, ENSMUSG00000091968, Cyp4f41-ps, Zfp472, Zfp952, Zfp763, Adamts10, Hnrnpm, ENSMUSG00000089189, Rab11b, ENSMUSG00000090952, Ndufa7, Rps28, Tapbp, Gm19412, B3galt4, Rps18, Vps52, ENSMUSG00000092512,
AA388235, Ring1, Mir219a-1, Gm26940, Mir219c, Slc39a7, Rxrb, Gm20427, Brd2, Gm50336, H2-DMa, Tap1, Psmb9, Pbx2, Rnf5, Ppt2, Gm20460, Atf6b, Tnxb, Dxo, Whr1, C2, Gm20547, Ehmt2, Hspa1b,
Msh5, ENSMUSG00000096022, Ddah2, Mpig6b, Ly6g6c, Lst1, Lta, Gm52987, Cchcr1, Tcf19, Ddr1, Ier3, Flot1, Mdc1, ENSMUSG00000098716, Dhx16, Atat1, Mrps18b, Ppp1r10, H2-T24, H2-T13, H2-T10, ENSMUSG00000092277, ENSMUSG00000092317, Trim26,
Trim15, Zfp57, ENSMUSG00000092340, H2-M3, Cenpq, Mmut, Ptchd4, Tnfrsf21, Supt3, Spats1, Mrps18a, Rsph9, Mad2l1bp, Polh, Xpo5, Polr1c, Yipf3, Tjap1, Mir6976, Mea1, Klhdc3, Gnmt, Rpl7l1, Bicral, Ubr2,
Trerf1, Ccnd3, Gm20517, Bysl, Med20, Trem1, Treml2, Nfya, Oard1, Apobec2, Mocs1, Kif6, Tbc1d5, Rab5a, Sgo1, Sh3gl1, Chaf1a, Sema6b, Tnfaip8l1, Ticam1, Plin3, Uhrf1, Ptprs, Rpl36, Nrtn,
Rfx2, Crb3, Slc25a23, C3, Gpr108, Fbxl17, Man2a1, Gm17133, Tmem232, Ppp4r1, Washc1, Mtcl1, ENSMUSG00000073374, Tgif1, Gm9320, ENSMUSG00000097154, Myl12a, Gm49909, Gm18738, Spdyaos, Wdr43, ENSMUSG00000117637, Clip4, Alk, Ypel5,
Lbh, Lclat1, Ehd3, Gm31235, Memo1, Dpy30, Spast, Slc30a6, Ltbp1, Rasgrp3, Fam98a, Crim1, ENSMUSG00000117648, Vit, Cebpzos, Cebpz, Ndufaf7, Cdc42ep3, Gm37555, Gm49985, Galm, Srsf7, Ttc39d, Dhx57, Thumpd2,
Haao, ENSMUSG00000117393, Zfp36l2, Gm24492, Dync2li1, Gm49969, Lrpprc, Prepl, Camkmt, Srbd1, Socs5, Calm2, Gm30794, ENSMUSG00000117486, Msh2, Gm50041, Msh6, Fbxo11, Ston1, ENSMUSG00000105064, Gm1976, Map3k8, 4833419F23Rik, Gm50096, Gm34804,
Arhgap12, Kif5b, ENSMUSG00000117519, Epc1, Rab18, Wac, Gm7523, Ccny, Rock1, Gata6, Rbbp8, Rmc1, Npc1, Osbpl1a, Gm29992, Gm50097, Gm24924, Taf4b, 4933424G05Rik, Rnf125, Garem1, Dtna, Zfp397, Zscan30, Zfp35,
Zfp24, Ino80c, Rprd1a, ENSMUSG00000095437, Pik3c3, Slc25a46, ENSMUSG00000092124, Sap130, Ammecr1l, Polr2d, Gm26533, Lims2, Iws1, Map3k2, Ercc3, ENSMUSG00000089529, Stard4, Epb41l4aos, Gm23639, Apc, Gm10548, Srp19, Pkd2l2, Cdc23, Cdc25c,
ENSMUSG00000097755, Kdm3b, Hspa9, Ctnna1, Sil1, Gm50149, Matr3, Mzb1, Spata24, Gm50318, Sting1, ENSMUSG00000100320, Gm50399, C330008A17Rik, Gm50199, Ankhd1, Tmco6, ENSMUSG00000065145, Pcdhgc3, Diaph1, Hdac3, Rell2, Ndfip1, Arhgap26, Gm15334,
ENSMUSG00000085289, Gm50396, Gm31019, Lars1, Tcerg1, Dcp2, Mcc, Ythdc2, Tmed7, Eif1a, Dmxl1, Tnfaip8, ENSMUSG00000086600, Gm41724, Lox, Sncaip, Snx2, Csnk1g3, Gm50361, Phax, Aldh7a1, Slc12a2, Chsy3, Smim3, Dctn4,
Synpo, Ndst1, Pdgfrb, Hmgxb3, Mir145a, Sh3tc2, Fbxo38, Spink10, Napg, Gm26972, Txnl1, Onecut2, Fech, Nedd4l, ENSMUSG00000114210, Gm50247, Sec11c, Mppe1, Psmg2, Cep76, Ptpn2, Poli, Mbd2, Smad4, Me2,
Cxxc1, Mbd1, Acaa2, ENSMUSG00000088689, Gm23119, Rpl17, Snord58b, BC031181, Gm50313, Smad7, Gm20544, Smad2, Ier3ip1, ENSMUSG00000117732, Hdhd2, Ark2n, ENSMUSG00000056682, Pstpip2, Epg5, Slc14a2, Adnp2, Rbfa, Slc66a2, Ctdp1, Atp9b,
ENSMUSG00000117842, 4930445N18Rik, Cyb5a, Gm50386, Tmx3, Mrpl21, Ighmbp2, Cpt1a, Tcirg1, Unc93b1, Pitpnm1, Ptprcap, Rhod, A930001C03Rik, Syt12, 2010003K11Rik, Rbm4, Ccs, Ccdc87, Dpp3, Mrpl11, Npas4, B4gat1, Gm50388, Brms1,
Cd248, Yif1a, Sf3b2, Gm50203, Ccdc85b, Efemp2, Mus81, ENSMUSG00000117966, Snx32, Ap5b1, Rela, Map3k11, Pcnx3, Gm50315, Znrd2, Gm50387, Malat1, Gm37376, ENSMUSG00000043488, Neat1, Frmd8, Syvn1, Mrpl49, Fau, Snx15,
Arl2, Gpha2, Atg2a, Map4k2, Rasgrp2, Rps6ka4, Prdx5, Trmt112, Esrra, Gpr137, Bad, Ppp1r14b, Fkbp2, Nudt22, Trpt1, Stip1, Macrod1, Gm54798, Otub1, Naa40, Mark2, Zfta, Rtn3, Atl3, Lgals12,
Slc3a2, Wdr74, Stx5a, Tex54, Tmem223, ENSMUSG00000118261, Taf6l, Polr2g, Hnrnpul2, Ttc9c, Ubxn1, B3gat3, Eef1g, Ahnak, Incenp, ENSMUSG00000118100, Fth1, Fads1, Lrrc10b, Sdhaf2, Cpsf7, Tmem216, Tmem138, Cyb561a3, Ddb1,
Tkfc, Pepf, A430093F15Rik, Cd6, Slc15a3, ENSMUSG00000118027, Prpf19, Ms4a1, Mrpl16, Stx3, Patl1, Gm44859, Gm16274, Fam111a, Zfp91, Lpxn, Gm44505, Tle4, Gna14, Vps13a, ENSMUSG00000046388, Prune2, Rfk, Nmrk1, D030056L22Rik,
Anxa1, Aldh1a7, Zfand5, Cemip2, Klf9, Apba1, Gm50300, Tjp2, Fxn, Smarca2, Cdc37l1, ENSMUSG00000100075, Jak2, Insl6, Plgrkt, Cd274, Ric1, A930007I19Rik, Mlana, Ranbp6, Il33, Sgms1, Minpp1, Gm54639, Atad1,
Stambpl1, Acta2, Gm50239, Fas, Ifit2, Gm50173, Pank1, Kif20b, Rpp30, Gm32081, Pcgf5, Gm47735, Ppp1r3c, Btaf1, A330032B11Rik, Cpeb3, ENSMUSG00000089397, 1700122C19Rik, ENSMUSG00000069554, Cep55, Lcor, Arhgap19, Frat1, Frat2, Pgam1,
Mms19, Ubtd1, Ankrd2, Pi4k2a, Got1, Cutc, Cox15, Dnmbp, Gm50323, Gm6951, Mrpl43, Twnk, Sfxn3, ENSMUSG00000117848, Kazald1, Btrc, ENSMUSG00000114673, Poll, Dpcd, Ldb1, Pprc1, Nolc1, Gbf1, Nfkb2, 4833438C02Rik,
Fbxl15, Psd, Actr1a, Trim8, Wbp1l, Borcs7, Cnnm2, Nt5c2, Taf5, Sh3pxd2a, Stn1, Slk, ENSMUSG00000092966, Itprip, AA387883, Mxi1, Smndc1, ENSMUSG00000117768, ENSMUSG00000097636, Gm50393, Gm16298, Pdcd4, Gpam, ENSMUSG00000118099, Acsl5,
Tcf7l2, Dclre1a, Nhlrc2, 4930449E18Rik, Gm50270, Fhip2a, B230217O12Rik, Pdzd8, ENSMUSG00000053117, Grk5, Csf2ra, Nmt2, Dclre1c, Suv39h2, Cdnf, Msantd7, Hspa14, Frmd4a, Optn, Camk1d, Dhtkd1, A230108P19Rik, Gm13219, Gata3, Gm13293,
Rbm17, Il15ra, Rsu1, Hacd1, Stam, Stamos, ENSMUSG00000083305, Cacnb2, Arl5b, Nsun6, Skida1, 4930426L09Rik, Pip4k2a, Enkur, Thnsl1, Yme1l1, Mastl, ENSMUSG00000083729, Psd4, Ehmt1, Anapc2, Ssna1, Man1b1, Edf1, ENSMUSG00000082357,
Ubac1, Tmem250, Qsox2, Notch1, Gm13358, Surf2, Surf1, Sardh, AA645442, Wdr5, Gm25541, Gm13421, Col5a1, Ralgds, ENSMUSG00000078061, Gfi1b, Ak8, Spaca9, Cfap77, Coq4, Trub2, Cercam, Gle1, Sptan1, Dync2i2,
Zer1, Tbc1d13, Spout1, Miga2, Ptpa, Ier5l, Cstad, Tor1b, BC005624, Usp20, Fnbp1, Gpr107, D330023K18Rik, Fubp3, Abl1, Gm13427, LOC139307843, Qrfp, Pomt1, ENSMUSG00000086216, Golga2, Swi5, Bbln, Slc25a25, Gm37169,
Dpm2, Ak1, Ttc16, Ptrh1, Niban2, Gm13523, Angptl2, ENSMUSG00000085463, Rabepk, Fbxw2, Phf19, Stom, Gm43761, Ggta1, Gm35202, Dab2ip, Morn5, Ndufa8, Mrrf, Rbm18, Ptgs1, Rabgap1, Zbtb26, Zbtb6, Gm13556,
ENSMUSG00000108210, Rpl35, Arpc5l, Scai, Ppp6c, Qtman, Zeb2, Zeb2os, ENSMUSG00000098566, ENSMUSG00000099117, Gm13479, Gm13470, Rbm43, Stam2, Arl6ip6, Prpf40a, ENSMUSG00000084938, 4930555B11Rik, Gpd2, ENSMUSG00000054181, Cytip, Gm13546, Acvr1, Wdsub1, Baz2b,
ENSMUSG00000086603, Rbms1, Fign, Cobll1, ENSMUSG00000086881, Scn2a, Gm13616, Ttc21b, Spc25, Bbs5, Phospho2, Cfap210, Ubr3, Gorasp2, Gm26558, Dync1i2, Slc25a12, Hat1, Pdk1, Map3k20, Cdca7, Sp3os, Sp3, Wipf1, Gm14425,
Hnrnpa3, Gm24574, Ift70a1, Ccdc141, Sestd1, Ube2e3, Itga4, Itgav, Gm13684, Zswim2, Calcrl, Clp1, Ube2l6, Timm10, P2rx3, Cnot12, Ptprj, Nup160, Fnbp4, Kbtbd4, Ndufs3, Ptpmt1, ENSMUSG00000091037, Celf1, Slc39a13,
Ddb2, Arfgap2, Harbi1, Atg13, Dgkz, ENSMUSG00000087018, Large2, ENSMUSG00000085976, Gm13792, Cd82, Alkbh3, Hsd17b12, Gm10800, Iftap, Rag1, ENSMUSG00000085417, Gm13869, Cat, ENSMUSG00000076233, Fbxo3, 4931422A03Rik, Hipk3, Cstf3, ENSMUSG00000077480, Gm13913,
Gm13914, Bdnf, Lin7c, Nop10, Slc12a6, ENSMUSG00000096764, Fmn1, ENSMUSG00000085448, Scg5, Arhgap11a, Zfp770, Dph6, Gm13972, Meis2, Fam98b, Gm28183, Gm13985, Gm36979, Eif2ak4, Bub1b, Ccdc9b, Knstrn, Bahd1, Knl1, Rad51,
Chac1, Chp1, Exd1, Oip5os1, Ltk, Mapkbp1, Tmem87a, Ganc, Zfp106, Snap23, Haus2, Lrrc57, Cdan1, AV039307, Ttbk2, Ubr1, Tubgcp4, Zscan29, Ppip5k1, Wdr76, Mfap1a, Ctdspl2, Mageb3, Spg11, Sord,
Gm24409, Slc30a4, ENSMUSG00000087017, Bloc1s6, Bloc1s6os, Myef2, Dut, Fbn1, Gabpb1, ENSMUSG00000098024, Trpm7, Ap4e1, Blvra, Ncaph, Snrnp200, 1810024B03Rik, Bcl2l11, Gm14009, Morrbid, Fbln7, Zc3h6, Gm10762, Ttl, ENSMUSG00000087151, Polr1b,
AI847159, ENSMUSG00000103532, Stk35, Snrpb, Nop56, Lzts3, Ddrgk1, Itpa, Atrn, ENSMUSG00000085566, Ap5s1, Mavs, ENSMUSG00000086831, Pcna, ENSMUSG00000087377, Shld1, Mcm8, Trmt6, ENSMUSG00000089318, Snrpb2, Dstn, Kat14, Pet117, Dtd1, ENSMUSG00000001768,
Crnkl1, Cfap61, Kiz, Xrn2, ENSMUSG00000098763, Napb, Cstdc2, ENSMUSG00000086963, Zfp120, Zfp1001, Apmap, Abhd12, Gins1, 6820408C15Rik, Zcchc3, Bcl2l1, Ttll9, Pdrg1, Asxl1, 2500004C02Rik, Mapre1, Chmp4b, Raly, Eif2s2, Ahcy,
ENSMUSG00000109877, Map1lc3a, Trp53inp2, Acss2, Gdf5, Spag4, Cpne1, Rbm12, Gm28036, Rbm39, ENSMUSG00000076231, ENSMUSG00000081751, Tgif2, 5730471H19Rik, Rab5if, 5430405H02Rik, Sla2, Manbal, Blcap, Ctnnbl1, Lbp, Ralgapb, Sack1d, Dhx35, Lpin3,
Chd6, Gm45447, Ift52, Mybl2, Ttpal, Serinc3, 0610039K10Rik, Pkig, ENSMUSG00000087129, Mir7678, Slpi, Sdc4, Sys1, Pigt, Dnttip1, Wfdc3, Ube2c, ENSMUSG00000086453, Pltp, Pcif1, Eya2, Zmynd8, Ncoa3, Gm11464, Prex1,
Cse1l, ENSMUSG00000083661, B4galt5, Slc9a8, Gm11476, Gm11475, ENSMUSG00000085914, Gm20431, Peds1, A530013C23Rik, Gm14321, ENSMUSG00000092849, Pard6b, Gm14235, ENSMUSG00000087648, Nfatc2, Zfp64, AY702102, Mims2, Stx16, Gnas, Nelfcd, ENSMUSG00000082641, Taf4, 4921531C22Rik,
Cables2, Slco4a1, Ogfr, Dido1, Gid8, Slc17a9, Ythdf1, Fndc11, Helz2, Rtel1, Tpd52l2, Uckl1, Zfhx4, Pex2, Gm23592, Mrps28, Snx16, E2f5, Mtfr1, Dnajc5b, ENSMUSG00000082766, ENSMUSG00000048106, Hltf, Gm37136, Ect2,
1700125G22Rik, Fndc3b, Pld1, Gm38362, Mynn, Phc3, Prkci, Skil, Zfp639, Dnajc19, Dcun1d1, ENSMUSG00000085655, Zfp267, Anxa5, 1810062G17Rik, Mir7009, ENSMUSG00000083388, Ccna2, Cetn4, Bbs12, Gm43439, Nudt6, Spry1, Gm42922, ENSMUSG00000105258,
ENSMUSG00000106000, Jade1, Gm37854, Mgarp, 5031434O11Rik, Gm38200, Setd7, ENSMUSG00000104166, Maml3, Gm10728, Gm37170, Gm5641, Supt20, Exosc8, Alg5, Spart, Tm4sf1, Wwtr1, Rnf13, Pfn2, 1700007F19Rik, ENSMUSG00000104586, Gm43730, Med12l, Igsf10,
Gm38186, Mbnl1, Dhx36, Gm9701, Mme, Gm5847, Rsrc1, Mfsd1, Schip1, Gm37558, Kpna4, Nmd3, Serpini1, Pdcd10, Golim4, Etfdh, 4930579G24Rik, Tmem144, ENSMUSG00000103181, Gm42476, Map9, ENSMUSG00000087902, ENSMUSG00000103261, Trim2, Fhdc1,
ENSMUSG00000074513, Fbxw7, Gatb, ENSMUSG00000085527, Glt28d2, Gm37240, ENSMUSG00000106508, Sh3d19, Gm37855, Mettl25b, Isg20l2, Gpatch4, Iqgap3, Cct3, Tsacc, Pmf1, Lmna, Mex3a, Ubqln4, Lamtor2, Rit1, ENSMUSG00000104333, Msto1, Ash1l, Dap3,
Fdps, ENSMUSG00000105204, Hcn3, Scamp3, Gba1, Thbs3, Krtcap2, Trim46, Zbtb7b, Gm15417, Cks1b, Shc1, Pygo2, Adar, Gm55835, Il6ra, Gm42809, Tpm3, Rab13, Rps27, Slc39a1, Gm45477, Ints3, Snapin, S100a13,
S100a1, S100a16, Sprr3, S100a11, S100a10, Pogz, Selenbp1, Rfx5, Zfp687, ENSMUSG00000085956, Psmd4, Pip5k1a, Gabpb2, Gm16740, Cdc42se1, Mllt11, Prune1, Mindy1, Cers2, ENSMUSG00000093424, Gm42578, Setdb1, Arnt, Tars2, Rprd2,
Prpf3, Gm26594, Ciart, Aph1a, Ca14, H2ac19, ENSMUSG00000106587, H2ac18, Gm20634, ENSMUSG00000105610, H4c14, Gm38227, ENSMUSG00000087610, Polr3gl, Pex11b, Gm42957, Rnf115, Polr3c, Gphr, Gja5, Sec22b, Gm15999, Notch2, Zfp697, Wars2,
Man1a2, Trim45, Gm43467, Slc22a15, Gm42679, Nras, Bcas2, ENSMUSG00000054379, Trim33, Gm25009, Olfml3, Gm10964, ENSMUSG00000085754, Gm15471, Dclre1b, Ap4b1, Gm43064, Phtf1, Phtf1os, Gm42699, Gm43260, Lrig2, ENSMUSG00000105659, Gm24223, Gm29572,
Rhoc, ENSMUSG00000105355, Gm43331, Rap1a, Wdr77, Atp5pb, Gm42890, Dram2, Cept1, AI504432, Rbm15, Csf1, Gstm2, Gnai3, Cyb561d1, Psrc1, Gm12522, Cfap276, ENSMUSG00000088185, Gm43435, Wdr47, Stxbp3, Slc25a24, Gm19391, Dph5,
A930005H10Rik, Extl2, Slc30a7, Cdc14a, Rtca, Slc35a3, Agl, Rwdd3, Alg14, Cnn3, Gm42928, Gm42929, Gm43607, ENSMUSG00000057359, ENSMUSG00000105057, Arln, 4933405D12Rik, Sec24d, ENSMUSG00000105784, Ndst3, Ndst4, Tifa, Ap1ar, Gm43653, Fam241a,
Enpep, Pla2g12a, Sec24b, Gm43349, Lef1, Hadh, Papss1, Ppa2, Gm43254, Cxxc4, ENSMUSG00000104530, Cenpe, Ube2d3, 4930539J05Rik, Nfkb1, Gm4861, Trmt10a, Mttp, Adh7, Metap1, Gbp3, Gbp2, Kyat3, Selenof, Hs2st1,
Rpl9-ps8, ENSMUSG00000105619, Bcl10, Syde2, Ctbs, Prkacb, Gm2939, Dnajb4, Fubp1, Nexn, Rabggtb, ENSMUSG00000065463, Gm43400, Acadm, Cryz, Tyw3, Zranb2, ENSMUSG00000105834, Ankrd13c, Srsf11, Lrrc40, Gm43362, Tmem68, Tgs1, ENSMUSG00000055216,
Plag1, Chchd7, Chd7, ENSMUSG00000086233, Asph, ENSMUSG00000092724, ENSMUSG00000085558, Ndufaf6, Ccne2, Virma, Pdp1, 1700123M08Rik, Runx1t1, Gm11823, Pip4p2, Decr1, Nbn, Pnisr, Coq3, Mms22l, Manea, Map3k7, Bach2, ENSMUSG00000087049, Mdn1
